# Hypertrophic cardiomyopathy

Organism: Homo sapiens
Source: miEAA, KEGG mature

microRNAs (1177):
hsa-let-7a-3p, hsa-let-7a-5p, hsa-let-7b-3p, hsa-let-7b-5p, hsa-let-7c-3p, hsa-let-7c-5p, hsa-let-7d-5p, hsa-let-7e-5p, hsa-let-7f-1-3p, hsa-let-7f-5p, hsa-let-7g-3p, hsa-let-7g-5p, hsa-let-7i-3p, hsa-let-7i-5p, hsa-miR-1-3p, hsa-miR-1-5p, hsa-miR-100-5p, hsa-miR-101-3p, hsa-miR-103a-3p, hsa-miR-106a-5p, hsa-miR-106b-5p, hsa-miR-107, hsa-miR-10a-3p, hsa-miR-10a-5p, hsa-miR-10b-3p,
hsa-miR-10b-5p, hsa-miR-1180-3p, hsa-miR-1185-5p, hsa-miR-1200, hsa-miR-1202, hsa-miR-1206, hsa-miR-122-5p, hsa-miR-1224-3p, hsa-miR-1225-3p, hsa-miR-1226-3p, hsa-miR-1227-3p, hsa-miR-1229-3p, hsa-miR-1233-3p, hsa-miR-1234-3p, hsa-miR-1236-3p, hsa-miR-1237-3p, hsa-miR-124-3p, hsa-miR-1245a, hsa-miR-1247-3p, hsa-miR-1248, hsa-miR-1249-5p, hsa-miR-1250-3p, hsa-miR-1255a, hsa-miR-1255b-5p, hsa-miR-125a-3p,
hsa-miR-125a-5p, hsa-miR-125b-1-3p, hsa-miR-125b-5p, hsa-miR-1260a, hsa-miR-1260b, hsa-miR-1269a, hsa-miR-1269b, hsa-miR-127-5p, hsa-miR-1272, hsa-miR-1273h-3p, hsa-miR-1273h-5p, hsa-miR-1275, hsa-miR-1276, hsa-miR-1277-5p, hsa-miR-1279, hsa-miR-128-3p, hsa-miR-1287-5p, hsa-miR-1288-5p, hsa-miR-129-5p, hsa-miR-1290, hsa-miR-1292-5p, hsa-miR-1293, hsa-miR-1294, hsa-miR-1295a, hsa-miR-1295b-5p,
hsa-miR-1297, hsa-miR-1298-5p, hsa-miR-1302, hsa-miR-1303, hsa-miR-1305, hsa-miR-1307-3p, hsa-miR-130a-3p, hsa-miR-130a-5p, hsa-miR-130b-3p, hsa-miR-130b-5p, hsa-miR-1321, hsa-miR-1324, hsa-miR-133a-3p, hsa-miR-133b, hsa-miR-134-5p, hsa-miR-1343-5p, hsa-miR-135b-3p, hsa-miR-136-3p, hsa-miR-136-5p, hsa-miR-137-3p, hsa-miR-138-1-3p, hsa-miR-139-5p, hsa-miR-140-3p, hsa-miR-141-3p, hsa-miR-142-3p,
hsa-miR-142-5p, hsa-miR-143-3p, hsa-miR-143-5p, hsa-miR-144-3p, hsa-miR-144-5p, hsa-miR-145-3p, hsa-miR-145-5p, hsa-miR-1468-3p, hsa-miR-146a-3p, hsa-miR-146a-5p, hsa-miR-146b-3p, hsa-miR-146b-5p, hsa-miR-1470, hsa-miR-147a, hsa-miR-148a-3p, hsa-miR-148b-3p, hsa-miR-149-3p, hsa-miR-149-5p, hsa-miR-150-5p, hsa-miR-152-3p, hsa-miR-152-5p, hsa-miR-153-5p, hsa-miR-154-3p, hsa-miR-155-3p, hsa-miR-155-5p,
hsa-miR-15a-5p, hsa-miR-15b-5p, hsa-miR-16-2-3p, hsa-miR-16-5p, hsa-miR-17-3p, hsa-miR-17-5p, hsa-miR-181c-3p, hsa-miR-182-3p, hsa-miR-182-5p, hsa-miR-1825, hsa-miR-1827, hsa-miR-183-3p, hsa-miR-183-5p, hsa-miR-185-3p, hsa-miR-185-5p, hsa-miR-186-3p, hsa-miR-186-5p, hsa-miR-187-3p, hsa-miR-188-5p, hsa-miR-18a-3p, hsa-miR-18a-5p, hsa-miR-18b-5p, hsa-miR-190a-3p, hsa-miR-190a-5p, hsa-miR-190b-5p,
hsa-miR-191-3p, hsa-miR-1910-3p, hsa-miR-1910-5p, hsa-miR-1911-3p, hsa-miR-1912-3p, hsa-miR-192-3p, hsa-miR-192-5p, hsa-miR-193a-3p, hsa-miR-193b-3p, hsa-miR-193b-5p, hsa-miR-194-5p, hsa-miR-195-3p, hsa-miR-195-5p, hsa-miR-196a-3p, hsa-miR-196a-5p, hsa-miR-196b-5p, hsa-miR-197-3p, hsa-miR-197-5p, hsa-miR-1976, hsa-miR-199a-3p, hsa-miR-199a-5p, hsa-miR-199b-3p, hsa-miR-199b-5p, hsa-miR-19a-3p, hsa-miR-19a-5p,
hsa-miR-19b-1-5p, hsa-miR-19b-2-5p, hsa-miR-19b-3p, hsa-miR-200a-3p, hsa-miR-200b-3p, hsa-miR-200c-3p, hsa-miR-200c-5p, hsa-miR-202-3p, hsa-miR-203a-3p, hsa-miR-203b-3p, hsa-miR-204-5p, hsa-miR-205-3p, hsa-miR-205-5p, hsa-miR-2052, hsa-miR-2053, hsa-miR-208a-3p, hsa-miR-208b-3p, hsa-miR-20a-5p, hsa-miR-20b-3p, hsa-miR-20b-5p, hsa-miR-21-5p, hsa-miR-211-3p, hsa-miR-211-5p, hsa-miR-2110, hsa-miR-2113,
hsa-miR-2114-3p, hsa-miR-2114-5p, hsa-miR-2116-3p, hsa-miR-2117, hsa-miR-214-3p, hsa-miR-214-5p, hsa-miR-215-3p, hsa-miR-215-5p, hsa-miR-216a-5p, hsa-miR-216b-3p, hsa-miR-216b-5p, hsa-miR-218-5p, hsa-miR-221-3p, hsa-miR-221-5p, hsa-miR-222-3p, hsa-miR-222-5p, hsa-miR-223-3p, hsa-miR-223-5p, hsa-miR-224-5p, hsa-miR-2276-5p, hsa-miR-2278, hsa-miR-23a-3p, hsa-miR-23a-5p, hsa-miR-23b-3p, hsa-miR-23b-5p,
hsa-miR-23c, hsa-miR-24-1-5p, hsa-miR-24-2-5p, hsa-miR-24-3p, hsa-miR-2467-3p, hsa-miR-2467-5p, hsa-miR-25-3p, hsa-miR-25-5p, hsa-miR-2682-5p, hsa-miR-26a-5p, hsa-miR-26b-3p, hsa-miR-26b-5p, hsa-miR-27a-3p, hsa-miR-28-5p, hsa-miR-296-3p, hsa-miR-297, hsa-miR-298, hsa-miR-299-3p, hsa-miR-299-5p, hsa-miR-29a-3p, hsa-miR-29b-1-5p, hsa-miR-29b-2-5p, hsa-miR-29b-3p, hsa-miR-29c-3p, hsa-miR-300,
hsa-miR-301a-3p, hsa-miR-301a-5p, hsa-miR-301b-3p, hsa-miR-301b-5p, hsa-miR-302a-3p, hsa-miR-302a-5p, hsa-miR-302b-3p, hsa-miR-302b-5p, hsa-miR-302c-3p, hsa-miR-302c-5p, hsa-miR-302d-3p, hsa-miR-302d-5p, hsa-miR-302e, hsa-miR-302f, hsa-miR-3064-3p, hsa-miR-3065-3p, hsa-miR-3065-5p, hsa-miR-30a-3p, hsa-miR-30a-5p, hsa-miR-30b-3p, hsa-miR-30b-5p, hsa-miR-30c-1-3p, hsa-miR-30c-2-3p, hsa-miR-30c-5p, hsa-miR-30d-3p,
hsa-miR-30d-5p, hsa-miR-30e-3p, hsa-miR-30e-5p, hsa-miR-31-5p, hsa-miR-3119, hsa-miR-3120-5p, hsa-miR-3121-5p, hsa-miR-3122, hsa-miR-3123, hsa-miR-3124-3p, hsa-miR-3126-3p, hsa-miR-3126-5p, hsa-miR-3130-5p, hsa-miR-3132, hsa-miR-3133, hsa-miR-3135a, hsa-miR-3137, hsa-miR-3140-5p, hsa-miR-3145-5p, hsa-miR-3147, hsa-miR-3148, hsa-miR-3149, hsa-miR-3150a-3p, hsa-miR-3150b-3p, hsa-miR-3151-5p,
hsa-miR-3152-3p, hsa-miR-3153, hsa-miR-3154, hsa-miR-3157-3p, hsa-miR-3160-3p, hsa-miR-3161, hsa-miR-3162-5p, hsa-miR-3163, hsa-miR-3166, hsa-miR-3167, hsa-miR-3170, hsa-miR-3171, hsa-miR-3173-3p, hsa-miR-3174, hsa-miR-3175, hsa-miR-3176, hsa-miR-3180, hsa-miR-3180-3p, hsa-miR-3182, hsa-miR-3183, hsa-miR-3185, hsa-miR-3186-5p, hsa-miR-3187-3p, hsa-miR-3188, hsa-miR-3190-3p,
hsa-miR-3190-5p, hsa-miR-3194-5p, hsa-miR-3196, hsa-miR-3197, hsa-miR-3199, hsa-miR-32-5p, hsa-miR-3202, hsa-miR-320a-3p, hsa-miR-320e, hsa-miR-324-3p, hsa-miR-324-5p, hsa-miR-326, hsa-miR-328-5p, hsa-miR-329-3p, hsa-miR-329-5p, hsa-miR-330-5p, hsa-miR-331-3p, hsa-miR-335-3p, hsa-miR-335-5p, hsa-miR-338-3p, hsa-miR-339-5p, hsa-miR-33a-3p, hsa-miR-33a-5p, hsa-miR-33b-5p, hsa-miR-340-5p,
hsa-miR-342-3p, hsa-miR-34a-5p, hsa-miR-34b-3p, hsa-miR-34b-5p, hsa-miR-34c-5p, hsa-miR-3529-3p, hsa-miR-3529-5p, hsa-miR-3605-5p, hsa-miR-3606-3p, hsa-miR-3609, hsa-miR-361-5p, hsa-miR-3611, hsa-miR-3612, hsa-miR-3613-3p, hsa-miR-3613-5p, hsa-miR-3614-3p, hsa-miR-3614-5p, hsa-miR-3615, hsa-miR-3617-5p, hsa-miR-3619-5p, hsa-miR-362-3p, hsa-miR-3622a-5p, hsa-miR-3622b-5p, hsa-miR-363-3p, hsa-miR-363-5p,
hsa-miR-3650, hsa-miR-3652, hsa-miR-3658, hsa-miR-3659, hsa-miR-365a-3p, hsa-miR-365a-5p, hsa-miR-365b-5p, hsa-miR-3661, hsa-miR-3663-5p, hsa-miR-3664-3p, hsa-miR-3665, hsa-miR-3666, hsa-miR-3667-3p, hsa-miR-3668, hsa-miR-367-3p, hsa-miR-3678-3p, hsa-miR-3679-3p, hsa-miR-3679-5p, hsa-miR-3680-3p, hsa-miR-3682-3p, hsa-miR-3685, hsa-miR-3686, hsa-miR-3689a-3p, hsa-miR-3689b-3p, hsa-miR-3689c,
hsa-miR-3689d, hsa-miR-369-3p, hsa-miR-3690, hsa-miR-3691-5p, hsa-miR-371a-5p, hsa-miR-371b-3p, hsa-miR-371b-5p, hsa-miR-372-3p, hsa-miR-372-5p, hsa-miR-373-3p, hsa-miR-373-5p, hsa-miR-375-3p, hsa-miR-376a-3p, hsa-miR-376a-5p, hsa-miR-376b-3p, hsa-miR-376b-5p, hsa-miR-376c-5p, hsa-miR-377-5p, hsa-miR-378a-3p, hsa-miR-378a-5p, hsa-miR-378b, hsa-miR-378c, hsa-miR-378d, hsa-miR-378e, hsa-miR-378f,
hsa-miR-378h, hsa-miR-378i, hsa-miR-379-5p, hsa-miR-381-3p, hsa-miR-382-3p, hsa-miR-383-3p, hsa-miR-383-5p, hsa-miR-3910, hsa-miR-3911, hsa-miR-3912-3p, hsa-miR-3913-5p, hsa-miR-3914, hsa-miR-3919, hsa-miR-3921, hsa-miR-3922-3p, hsa-miR-3924, hsa-miR-3925-5p, hsa-miR-3926, hsa-miR-3927-3p, hsa-miR-3929, hsa-miR-3934-5p, hsa-miR-3938, hsa-miR-3941, hsa-miR-3942-5p, hsa-miR-3972,
hsa-miR-3973, hsa-miR-3975, hsa-miR-3976, hsa-miR-3978, hsa-miR-409-3p, hsa-miR-410-3p, hsa-miR-412-3p, hsa-miR-421, hsa-miR-422a, hsa-miR-423-5p, hsa-miR-424-5p, hsa-miR-4251, hsa-miR-4252, hsa-miR-4254, hsa-miR-4257, hsa-miR-4258, hsa-miR-4260, hsa-miR-4263, hsa-miR-4266, hsa-miR-4267, hsa-miR-4270, hsa-miR-4271, hsa-miR-4273, hsa-miR-4279, hsa-miR-4282,
hsa-miR-4283, hsa-miR-4284, hsa-miR-4286, hsa-miR-4289, hsa-miR-429, hsa-miR-4292, hsa-miR-4294, hsa-miR-4295, hsa-miR-4297, hsa-miR-4298, hsa-miR-4300, hsa-miR-4302, hsa-miR-4307, hsa-miR-4308, hsa-miR-4316, hsa-miR-432-3p, hsa-miR-432-5p, hsa-miR-4324, hsa-miR-4325, hsa-miR-4328, hsa-miR-4329, hsa-miR-433-3p, hsa-miR-4330, hsa-miR-4421, hsa-miR-4422,
hsa-miR-4423-3p, hsa-miR-4425, hsa-miR-4428, hsa-miR-4430, hsa-miR-4432, hsa-miR-4433a-3p, hsa-miR-4434, hsa-miR-4435, hsa-miR-4438, hsa-miR-4441, hsa-miR-4446-5p, hsa-miR-4450, hsa-miR-4451, hsa-miR-4452, hsa-miR-4455, hsa-miR-4457, hsa-miR-4458, hsa-miR-4464, hsa-miR-4465, hsa-miR-4468, hsa-miR-4469, hsa-miR-4471, hsa-miR-4477a, hsa-miR-4477b, hsa-miR-4478,
hsa-miR-4480, hsa-miR-4482-5p, hsa-miR-4483, hsa-miR-4484, hsa-miR-4487, hsa-miR-4489, hsa-miR-4491, hsa-miR-4492, hsa-miR-4493, hsa-miR-4495, hsa-miR-4496, hsa-miR-4497, hsa-miR-4498, hsa-miR-449a, hsa-miR-449b-5p, hsa-miR-449c-5p, hsa-miR-4500, hsa-miR-4501, hsa-miR-4505, hsa-miR-4506, hsa-miR-4509, hsa-miR-450a-1-3p, hsa-miR-450a-2-3p, hsa-miR-450b-5p, hsa-miR-4510,
hsa-miR-4511, hsa-miR-4514, hsa-miR-4515, hsa-miR-4516, hsa-miR-451a, hsa-miR-451b, hsa-miR-452-3p, hsa-miR-452-5p, hsa-miR-4521, hsa-miR-4524b-3p, hsa-miR-4525, hsa-miR-4527, hsa-miR-4529-3p, hsa-miR-4533, hsa-miR-4537, hsa-miR-4539, hsa-miR-454-3p, hsa-miR-455-3p, hsa-miR-4635, hsa-miR-4638-3p, hsa-miR-4639-3p, hsa-miR-4642, hsa-miR-4648, hsa-miR-4649-3p, hsa-miR-4651,
hsa-miR-4652-3p, hsa-miR-4653-5p, hsa-miR-4657, hsa-miR-4658, hsa-miR-466, hsa-miR-4662a-3p, hsa-miR-4665-3p, hsa-miR-4665-5p, hsa-miR-4666a-3p, hsa-miR-4667-3p, hsa-miR-4668-3p, hsa-miR-4668-5p, hsa-miR-4672, hsa-miR-4676-5p, hsa-miR-4680-3p, hsa-miR-4680-5p, hsa-miR-4683, hsa-miR-4684-3p, hsa-miR-4684-5p, hsa-miR-4687-5p, hsa-miR-4688, hsa-miR-4690-3p, hsa-miR-4692, hsa-miR-4694-5p, hsa-miR-4695-5p,
hsa-miR-4696, hsa-miR-4697-3p, hsa-miR-4698, hsa-miR-4699-3p, hsa-miR-4699-5p, hsa-miR-4701-5p, hsa-miR-4703-5p, hsa-miR-4709-3p, hsa-miR-4710, hsa-miR-4711-3p, hsa-miR-4713-5p, hsa-miR-4715-3p, hsa-miR-4716-3p, hsa-miR-4717-3p, hsa-miR-4719, hsa-miR-4720-3p, hsa-miR-4720-5p, hsa-miR-4722-3p, hsa-miR-4722-5p, hsa-miR-4723-3p, hsa-miR-4723-5p, hsa-miR-4724-5p, hsa-miR-4725-3p, hsa-miR-4727-5p, hsa-miR-4728-3p,
hsa-miR-4728-5p, hsa-miR-4729, hsa-miR-4731-3p, hsa-miR-4731-5p, hsa-miR-4732-5p, hsa-miR-4733-3p, hsa-miR-4733-5p, hsa-miR-4735-3p, hsa-miR-4735-5p, hsa-miR-4739, hsa-miR-4740-3p, hsa-miR-4743-3p, hsa-miR-4744, hsa-miR-4747-5p, hsa-miR-4748, hsa-miR-4749-3p, hsa-miR-4752, hsa-miR-4753-3p, hsa-miR-4755-3p, hsa-miR-4755-5p, hsa-miR-4756-5p, hsa-miR-4760-5p, hsa-miR-4761-5p, hsa-miR-4766-5p, hsa-miR-4768-3p,
hsa-miR-4768-5p, hsa-miR-4769-3p, hsa-miR-4771, hsa-miR-4775, hsa-miR-4776-3p, hsa-miR-4779, hsa-miR-4780, hsa-miR-4781-3p, hsa-miR-4781-5p, hsa-miR-4784, hsa-miR-4786-3p, hsa-miR-4789-3p, hsa-miR-4793-5p, hsa-miR-4796-3p, hsa-miR-4799-3p, hsa-miR-4799-5p, hsa-miR-4801, hsa-miR-4803, hsa-miR-4804-3p, hsa-miR-483-3p, hsa-miR-483-5p, hsa-miR-484, hsa-miR-485-5p, hsa-miR-486-3p, hsa-miR-487a-3p,
hsa-miR-488-3p, hsa-miR-493-3p, hsa-miR-493-5p, hsa-miR-494-3p, hsa-miR-495-3p, hsa-miR-495-5p, hsa-miR-497-5p, hsa-miR-5000-5p, hsa-miR-5001-3p, hsa-miR-5001-5p, hsa-miR-5004-3p, hsa-miR-5006-3p, hsa-miR-5006-5p, hsa-miR-5008-5p, hsa-miR-5009-5p, hsa-miR-500a-5p, hsa-miR-500b-3p, hsa-miR-501-5p, hsa-miR-5010-3p, hsa-miR-5010-5p, hsa-miR-5011-5p, hsa-miR-504-5p, hsa-miR-505-3p, hsa-miR-506-3p, hsa-miR-506-5p,
hsa-miR-507, hsa-miR-5087, hsa-miR-5089-3p, hsa-miR-5094, hsa-miR-510-3p, hsa-miR-510-5p, hsa-miR-5100, hsa-miR-511-3p, hsa-miR-511-5p, hsa-miR-512-3p, hsa-miR-512-5p, hsa-miR-513a-3p, hsa-miR-513c-3p, hsa-miR-513c-5p, hsa-miR-514b-5p, hsa-miR-515-5p, hsa-miR-517-5p, hsa-miR-518d-5p, hsa-miR-518e-5p, hsa-miR-518f-5p, hsa-miR-5193, hsa-miR-5195-3p, hsa-miR-5196-3p, hsa-miR-5196-5p, hsa-miR-519a-3p,
hsa-miR-519a-5p, hsa-miR-519b-3p, hsa-miR-519b-5p, hsa-miR-519c-3p, hsa-miR-519c-5p, hsa-miR-519d-3p, hsa-miR-519d-5p, hsa-miR-519e-5p, hsa-miR-520a-3p, hsa-miR-520b-3p, hsa-miR-520c-3p, hsa-miR-520c-5p, hsa-miR-520d-3p, hsa-miR-520d-5p, hsa-miR-520e-3p, hsa-miR-520f-3p, hsa-miR-520g-3p, hsa-miR-520g-5p, hsa-miR-520h, hsa-miR-522-5p, hsa-miR-523-5p, hsa-miR-524-3p, hsa-miR-524-5p, hsa-miR-525-3p, hsa-miR-526a-5p,
hsa-miR-526b-3p, hsa-miR-526b-5p, hsa-miR-532-3p, hsa-miR-539-5p, hsa-miR-544a, hsa-miR-544b, hsa-miR-545-3p, hsa-miR-548a-3p, hsa-miR-548a-5p, hsa-miR-548aa, hsa-miR-548ab, hsa-miR-548ac, hsa-miR-548ad-5p, hsa-miR-548ae-5p, hsa-miR-548ah-5p, hsa-miR-548aj-5p, hsa-miR-548ak, hsa-miR-548am-5p, hsa-miR-548ap-3p, hsa-miR-548ap-5p, hsa-miR-548aq-5p, hsa-miR-548ar-3p, hsa-miR-548ar-5p, hsa-miR-548as-5p, hsa-miR-548at-5p,
hsa-miR-548au-5p, hsa-miR-548aw, hsa-miR-548ay-5p, hsa-miR-548az-3p, hsa-miR-548az-5p, hsa-miR-548b-5p, hsa-miR-548bb-3p, hsa-miR-548bb-5p, hsa-miR-548c-3p, hsa-miR-548c-5p, hsa-miR-548d-3p, hsa-miR-548d-5p, hsa-miR-548e-3p, hsa-miR-548e-5p, hsa-miR-548f-3p, hsa-miR-548f-5p, hsa-miR-548g-3p, hsa-miR-548g-5p, hsa-miR-548h-3p, hsa-miR-548h-5p, hsa-miR-548i, hsa-miR-548j-5p, hsa-miR-548l, hsa-miR-548n, hsa-miR-548o-5p,
hsa-miR-548s, hsa-miR-548t-3p, hsa-miR-548t-5p, hsa-miR-548u, hsa-miR-548w, hsa-miR-548x-5p, hsa-miR-548y, hsa-miR-548z, hsa-miR-550a-3p, hsa-miR-557, hsa-miR-5572, hsa-miR-5581-5p, hsa-miR-5582-3p, hsa-miR-5582-5p, hsa-miR-5585-3p, hsa-miR-5585-5p, hsa-miR-5586-3p, hsa-miR-5588-5p, hsa-miR-5589-3p, hsa-miR-559, hsa-miR-5590-3p, hsa-miR-5591-5p, hsa-miR-561-3p, hsa-miR-567, hsa-miR-568,
hsa-miR-5680, hsa-miR-5681a, hsa-miR-5685, hsa-miR-5687, hsa-miR-5688, hsa-miR-5690, hsa-miR-5693, hsa-miR-5695, hsa-miR-5696, hsa-miR-5698, hsa-miR-5699-3p, hsa-miR-5699-5p, hsa-miR-570-3p, hsa-miR-5702, hsa-miR-5703, hsa-miR-574-3p, hsa-miR-574-5p, hsa-miR-575, hsa-miR-576-5p, hsa-miR-578, hsa-miR-5787, hsa-miR-579-3p, hsa-miR-580-3p, hsa-miR-580-5p, hsa-miR-582-5p,
hsa-miR-588, hsa-miR-589-3p, hsa-miR-590-3p, hsa-miR-590-5p, hsa-miR-593-3p, hsa-miR-597-3p, hsa-miR-599, hsa-miR-603, hsa-miR-604, hsa-miR-605-3p, hsa-miR-605-5p, hsa-miR-607, hsa-miR-6071, hsa-miR-6074, hsa-miR-6077, hsa-miR-6079, hsa-miR-608, hsa-miR-6081, hsa-miR-6086, hsa-miR-6089, hsa-miR-6124, hsa-miR-6126, hsa-miR-6127, hsa-miR-6129, hsa-miR-6130,
hsa-miR-6131, hsa-miR-6133, hsa-miR-6134, hsa-miR-615-3p, hsa-miR-616-3p, hsa-miR-616-5p, hsa-miR-619-3p, hsa-miR-621, hsa-miR-623, hsa-miR-625-5p, hsa-miR-626, hsa-miR-627-3p, hsa-miR-629-5p, hsa-miR-631, hsa-miR-633, hsa-miR-636, hsa-miR-640, hsa-miR-641, hsa-miR-642a-5p, hsa-miR-644a, hsa-miR-647, hsa-miR-648, hsa-miR-649, hsa-miR-6499-3p, hsa-miR-650,
hsa-miR-6500-3p, hsa-miR-6503-3p, hsa-miR-6503-5p, hsa-miR-6504-3p, hsa-miR-6507-3p, hsa-miR-6507-5p, hsa-miR-651-3p, hsa-miR-6510-3p, hsa-miR-6510-5p, hsa-miR-6511a-5p, hsa-miR-6513-3p, hsa-miR-6513-5p, hsa-miR-6514-3p, hsa-miR-6515-3p, hsa-miR-6516-3p, hsa-miR-6516-5p, hsa-miR-652-3p, hsa-miR-652-5p, hsa-miR-656-3p, hsa-miR-658, hsa-miR-660-3p, hsa-miR-663a, hsa-miR-664a-3p, hsa-miR-664b-3p, hsa-miR-665,
hsa-miR-670-3p, hsa-miR-671-5p, hsa-miR-6715a-3p, hsa-miR-6715b-3p, hsa-miR-6721-5p, hsa-miR-6726-5p, hsa-miR-6727-3p, hsa-miR-6729-3p, hsa-miR-6730-5p, hsa-miR-6731-5p, hsa-miR-6732-5p, hsa-miR-6733-5p, hsa-miR-6734-3p, hsa-miR-6738-3p, hsa-miR-6739-3p, hsa-miR-6739-5p, hsa-miR-6740-3p, hsa-miR-6740-5p, hsa-miR-6743-5p, hsa-miR-6744-5p, hsa-miR-6745, hsa-miR-6746-5p, hsa-miR-6747-3p, hsa-miR-6748-3p, hsa-miR-6749-3p,
hsa-miR-675-3p, hsa-miR-675-5p, hsa-miR-6751-5p, hsa-miR-6752-3p, hsa-miR-6752-5p, hsa-miR-6753-3p, hsa-miR-6754-5p, hsa-miR-6756-5p, hsa-miR-6757-5p, hsa-miR-6758-3p, hsa-miR-6759-3p, hsa-miR-6760-5p, hsa-miR-6761-3p, hsa-miR-6761-5p, hsa-miR-6762-3p, hsa-miR-6763-5p, hsa-miR-6765-5p, hsa-miR-6766-3p, hsa-miR-6766-5p, hsa-miR-6768-5p, hsa-miR-6769a-3p, hsa-miR-6769b-3p, hsa-miR-6770-5p, hsa-miR-6771-3p, hsa-miR-6771-5p,
hsa-miR-6772-5p, hsa-miR-6774-5p, hsa-miR-6776-5p, hsa-miR-6778-3p, hsa-miR-6778-5p, hsa-miR-6779-3p, hsa-miR-6779-5p, hsa-miR-6780a-3p, hsa-miR-6780a-5p, hsa-miR-6780b-3p, hsa-miR-6780b-5p, hsa-miR-6785-5p, hsa-miR-6787-3p, hsa-miR-6788-5p, hsa-miR-6790-3p, hsa-miR-6790-5p, hsa-miR-6791-3p, hsa-miR-6791-5p, hsa-miR-6794-3p, hsa-miR-6794-5p, hsa-miR-6795-3p, hsa-miR-6795-5p, hsa-miR-6797-5p, hsa-miR-6799-5p, hsa-miR-6800-5p,
hsa-miR-6801-5p, hsa-miR-6803-3p, hsa-miR-6803-5p, hsa-miR-6804-5p, hsa-miR-6807-5p, hsa-miR-6808-5p, hsa-miR-6809-3p, hsa-miR-6810-5p, hsa-miR-6811-3p, hsa-miR-6814-5p, hsa-miR-6816-5p, hsa-miR-6817-3p, hsa-miR-6817-5p, hsa-miR-6818-3p, hsa-miR-6818-5p, hsa-miR-6819-3p, hsa-miR-6821-3p, hsa-miR-6822-3p, hsa-miR-6825-3p, hsa-miR-6825-5p, hsa-miR-6826-3p, hsa-miR-6828-3p, hsa-miR-6829-3p, hsa-miR-6830-3p, hsa-miR-6831-3p,
hsa-miR-6831-5p, hsa-miR-6832-3p, hsa-miR-6832-5p, hsa-miR-6833-3p, hsa-miR-6833-5p, hsa-miR-6834-5p, hsa-miR-6835-3p, hsa-miR-6835-5p, hsa-miR-6836-3p, hsa-miR-6838-3p, hsa-miR-6838-5p, hsa-miR-6839-3p, hsa-miR-6840-3p, hsa-miR-6842-3p, hsa-miR-6842-5p, hsa-miR-6843-3p, hsa-miR-6844, hsa-miR-6845-3p, hsa-miR-6846-3p, hsa-miR-6847-3p, hsa-miR-6847-5p, hsa-miR-6848-3p, hsa-miR-6849-3p, hsa-miR-6851-5p, hsa-miR-6853-3p,
hsa-miR-6855-5p, hsa-miR-6857-5p, hsa-miR-6861-5p, hsa-miR-6865-3p, hsa-miR-6867-5p, hsa-miR-6868-3p, hsa-miR-6868-5p, hsa-miR-6870-3p, hsa-miR-6870-5p, hsa-miR-6872-3p, hsa-miR-6873-3p, hsa-miR-6873-5p, hsa-miR-6875-5p, hsa-miR-6876-3p, hsa-miR-6877-3p, hsa-miR-6878-5p, hsa-miR-6880-5p, hsa-miR-6881-3p, hsa-miR-6883-5p, hsa-miR-6884-3p, hsa-miR-6884-5p, hsa-miR-6885-3p, hsa-miR-6886-3p, hsa-miR-6887-3p, hsa-miR-6887-5p,
hsa-miR-6888-3p, hsa-miR-6888-5p, hsa-miR-6890-5p, hsa-miR-6891-5p, hsa-miR-6892-3p, hsa-miR-6893-5p, hsa-miR-6894-3p, hsa-miR-6894-5p, hsa-miR-6895-3p, hsa-miR-7-1-3p, hsa-miR-7-2-3p, hsa-miR-7-5p, hsa-miR-7106-3p, hsa-miR-7106-5p, hsa-miR-7107-3p, hsa-miR-7107-5p, hsa-miR-7108-3p, hsa-miR-7109-3p, hsa-miR-7109-5p, hsa-miR-7110-3p, hsa-miR-7110-5p, hsa-miR-7111-3p, hsa-miR-7111-5p, hsa-miR-7151-3p, hsa-miR-7152-5p,
hsa-miR-7154-5p, hsa-miR-7156-5p, hsa-miR-7158-3p, hsa-miR-7159-5p, hsa-miR-7160-5p, hsa-miR-7161-5p, hsa-miR-7162-3p, hsa-miR-744-5p, hsa-miR-7515, hsa-miR-758-5p, hsa-miR-759, hsa-miR-760, hsa-miR-761, hsa-miR-762, hsa-miR-764, hsa-miR-765, hsa-miR-766-5p, hsa-miR-769-3p, hsa-miR-769-5p, hsa-miR-7703, hsa-miR-7843-3p, hsa-miR-7844-5p, hsa-miR-7845-5p, hsa-miR-7847-3p, hsa-miR-7854-3p,
hsa-miR-7977, hsa-miR-8052, hsa-miR-8056, hsa-miR-8057, hsa-miR-8058, hsa-miR-8059, hsa-miR-8060, hsa-miR-8061, hsa-miR-8062, hsa-miR-8063, hsa-miR-8064, hsa-miR-8068, hsa-miR-8069, hsa-miR-8073, hsa-miR-8075, hsa-miR-8079, hsa-miR-8080, hsa-miR-8085, hsa-miR-8087, hsa-miR-8485, hsa-miR-873-5p, hsa-miR-874-3p, hsa-miR-874-5p, hsa-miR-876-3p, hsa-miR-876-5p,
hsa-miR-877-3p, hsa-miR-877-5p, hsa-miR-887-5p, hsa-miR-891b, hsa-miR-892a, hsa-miR-9-3p, hsa-miR-9-5p, hsa-miR-920, hsa-miR-92a-1-5p, hsa-miR-92a-3p, hsa-miR-92b-3p, hsa-miR-92b-5p, hsa-miR-93-3p, hsa-miR-93-5p, hsa-miR-935, hsa-miR-937-5p, hsa-miR-938, hsa-miR-939-5p, hsa-miR-940, hsa-miR-944, hsa-miR-95-5p, hsa-miR-9500, hsa-miR-98-3p, hsa-miR-98-5p, hsa-miR-99a-5p,
hsa-miR-99b-3p, hsa-miR-99b-5p
